Factor: BRD2 (bromodomain containing 2) (part 5 of 9)
Species: Homo sapiens
Database: GTRD 20.06
Method: at least one ChIP-seq meta-cluster of the factor in the promoter, -1000 to +100 bp from the transcription start site

Bound genes, continued:
IQCN, SNORD27, ENSG00000254042, THBS3, ENSG00000238344, MTND4LP1, ACER2, ENSG00000233047, LINC01518, FOSL1, ENSG00000188223, WNK2, DZIP1, RNA5SP407, CENATAC, RGPD5, PNPLA1, NLRP10, CD99P1, TRAJ7, UBE2Z, AC074032.1, NDUFB7, XRCC5, AC093620.1,
PRR11, IDUA, MIB1, GAB2, NOP10, ADAMTS17, RPL12, LINC02596, AC004869.2, PECAM1, ENSG00000273345, SOD2, IFI27, SLC7A7, RANBP10, PPP2CB, AC008736.2, ATP11C, ENSG00000223935, PLA2R1, LOC101927687, KRTAP5-14P, PYY, ARHGAP42, ASIC1,
ZNF766, RNU2-4P, TGIF2-RAB5IF, LINC02893, MARK1, ATAD3C, SNHG8, AC008708.1, ARHGEF18, C12orf57, HOXA10-AS, KDM1B, NALF1, PSD3-AS1, FTH1, LINC00685, AL732314.6, AKTIP, TARS1, ENSG00000236908, ENSG00000251635, SLC4A1AP, ENSG00000273217, MAP2K7, RPS6KB2,
S100A2, DANT2, KIF9, TBXA2R, GPR107, AC012150.2, ANXA1, ENSG00000270518, ENSG00000236244, CRYZ, ABCB10, LOC110467521, ENSG00000271714, ENSG00000250339, RNA5SP377, NIPA2, LINGO1-AS1, ALAS1, TMEM42, GDF1, PFAS, TMEM200A, SPATA9, ENSG00000250500, ENSG00000236617,
DNAI7, ENSG00000270917, TMEM14B, TOPORS, ATP8B4, PDAP1, HOXC5, AL583722.2, VWA5B2, ENSG00000205534, MELTF, DPY19L2, AC108002.1, MTNR1B, PSMG1, AC020551.1, OSCAR, TRPM8, YKT6, PAPLN, BNIP2, PKIB, ENSG00000229744, ETFRF1, POMP,
AC007950.2, EDA2R, NRDC, OAS2, ATG4B, COQ10B, RAB18, POLR3GL, AL604028.1, MIR3146, ZNF768, GZF1, RPF1, SEL1L2, MAD1L1, SLC39A8, PEMT, NHSL1, ENSG00000230521, AL049796.1, AC135279.4, RTTN, CCNT1, LOC100419928, PLCH1,
ZNF200, SNCA, ENSG00000266604, INO80D, BORA, MFHAS1, TLK2, LOC100130612, CDC42EP1, ENSG00000234261, LBX1, COG7, INSM1, CCND3, SNORA63, ENSG00000226954, PLXNA3, ENSG00000281273, WDR27, TUFM, ATXN7L3B, ENSG00000250049, PPP2R2A, ENSG00000279631, RGS9,
RNA5S6, MIR933, GLG1, ENSG00000214106, ADISSP, AC011586.1, ENSG00000125385, AC008608.2, TONSL, ZBTB43, ENSG00000272639, ENSG00000268510, TRO, GLS, PLSCR4, LZIC, WASF3, POM121C, VRTN, AL691432.2, TRIM11, PPARA, GSTO3P, ENSG00000258399, IFNGR1,
ATP7B, DDX49, ZNF280C, FGF10, FGD6, COPE, MSC-AS1, HIST2H2AA3, AC104123.1, MNT, SLC30A6-DT, SF1, TEDC1, RMDN2, PRKAB1-AS1, CDR2-DT, AC133552.5, AC126773.3, RAMP1, LINC01748, ZNF433, CCHCR1, EOLA1-DT, UBTD2, YARS2,
TTLL5, ENSG00000283196, FBXL14, ENSG00000255642, ENSG00000244604, DFFA, TAF1, SLC4A4, KPNA5, SIPA1L3, DISP3, NXN, HES4, DERL3, MTND2P7, UBA6-DT, SNORD95, ENSG00000250979, ENSG00000225173, DRP2, ENSG00000203363, RHBDL2, RPL21P1, CYFIP2, ENSG00000269107,
LOC780529, TBC1D15, PIEZO1, ZKSCAN1, VSTM2B-DT, CIR1P3, GRM8, HPS1, NR5A1, LOC392145, AC068134.2, KLK13, ZNF682, GPRASP1, PRRC1, ZSWIM6, DHX33, B4GALT1-AS1, PEX3, LOC389602, PLA2G7, GUK1, LY6G5C, TOX3, SMIM13,
CYB5D2, TMEM70, POLD3, CFLAR, SF3B3, ENSG00000231808, ARID2, ANKRD27, ABCA2, TRIM23, HCG25, REEP2, CLEC2B, ENSG00000239569, PLEKHG4, SBF2-AS1, ENSG00000264845, ORMDL1, GJC3, STH, IKZF5, RN7SL833P, ENSG00000279806, PLBD1, C16orf95-DT,
ENSG00000270084, AL669970.1, ENSG00000279901, NABP2, ENSG00000228882, HMGB1P35, MIEF1, NAA38, MAGED1, IFNAR2, CYTH1, ORC4, SLC22A17, GALNT9, AL031666.3, AC009097.2, ENSG00000279315, AL117379.1, CYC1, POLR3D, AC135178.4, CCDC184, SDHAF4, ENSG00000232912, CKS1B,
LOC101927702, MIR5197, HEMK1, VDR, FGF11, C4orf46, MPP4, HSPA4L, PKNOX2-DT, ENSG00000277957, MIR4708, JPH4, AL442067.1, AC091965.1, CAPS2, GGNBP2, ENSG00000269153, RPS15P2, ENSG00000214900, HDDC2, ENSG00000279023, PUS3, ZNF507, ENSG00000274075, SLAIN2,
AC092546.1, CELSR3, C1orf185, FBLN7, ENSG00000259685, SNUPN, ARHGAP32, ENSG00000256963, LINC01843, ENSG00000274817, ENSG00000232445, ZNF441, ENSG00000256378, GSPT1, ARMH1, MAF, MED16, ENSG00000275733, GDI1, ENSG00000206120, FLVCR1, CYP4F11, AC011484.1, BRD3, AC073046.1,
ADSL, OTOA, ENSG00000279878, AL158151.2, UBE2V1P4, KRT76, CHST3, ENSG00000278863, RPL5P28, HMGCLL1, AC027449.1, AL513327.1, ENSG00000259641, SPAG7, PSMD7-DT, SESTD1, ENSG00000258615, SLC12A4, SFTA3, ENSG00000231086, RNA5SP321, STX7, LINC01431, ZFP14, ENSG00000203395,
PALM3, EGFL7, ENSG00000185960, ZNF235, HEXA-AS1, DHDH, METTL6, LINC01829, RASSF2, ANKRD13C, ENSG00000241990, MCOLN3, TERF1, ENSG00000255093, SPIRE1, ERP29, LDB3, ENSG00000280571, ARFGAP1, ENSG00000255085, PLIN1, FBLN1, MIR151B, AC011753.2, GCNT1,
ENSG00000269403, NMRK1, HERC2P2, PMAIP1, TCEA2, ENSG00000237249, OPN4, ALG6, CCDC6, LYPLAL1-DT, CRYBG1, LINC01797, MED4, MIR1243, ENSG00000283430, MTREX, ENSG00000259251, RBM38, MTUS1-DT, DDX20, DCPH1, LINC00160, TSTD3, RRAGB, DMXL1,
ENSG00000237810, AC020978.6, GIMAP3P, CCDC33, PACRGL, ENDOG, CHCHD10, ENSG00000281039, IL32, PLAAT5, COX7A2L, ENSG00000269622, TFB2M, VCP, PAPSS2, C15orf40, NR0B2, FAM171A1, MGST2, ENSG00000215878, SUMO2, TWF2, PNPLA4, LINC02470, ENSG00000231916,
CCDC107, ENSG00000205361, ADGRB1, AP001062.2, AL133499.1, PSIP1, ROGDI, ENSG00000234323, ZZZ3, DPF2, ARHGAP23, ENSG00000273432, LIMA1, ENSG00000260156, AC009163.6, RPS26P12, LEPR, LMLN, CEBPA, RGP1, SYNJ2BP, DHX57, ENSG00000260782, PLD2, UBE2FP3,
ENSG00000277460, MBTPS2, AL512625.2, ALDH3B1, NLRP11, RPS20P31, ENSG00000270149, MEAK7, SLC4A3, ENSG00000273908, H4C4, RAC1, HORMAD2-AS1, PDZK1IP1, MRPS9-AS1, ENSG00000230682, ENSG00000224727, AC090630.1, ENSG00000231585, ABCB5, FAM131B-AS2, C1QBP, SHROOM4, METTL8, FALEC,
SUCLA2, C6orf89, ASCL2, FAM9B, CIMIP6, INO80E, PSMD14, TMEM169, ELMO3, AC005899.8, PRRC2C, TTC32, GOLIM4, ATAD2, VTRNA1-2, BCLAF1, ADCY9, AC245052.1, PTBP2, EPB41, SLITRK3, PGAM1P5, SDCBP2-AS1, TUBA1C, GTF2IRD2,
ENSG00000253266, MTPN, FCRL2, GPBP1, ENSG00000270761, CCND2-AS1, LUC7L, HCN3, PDPR, EML4, TTC1, C20orf204, ANO1, ZNF830, RNF180, FKBP1A, AL731577.2, MIR3939, P4HTM, AC022706.1, ZSCAN22, MAPK1, MDS2, RIMS4, CHCHD3,
TRIOBP, ABLIM3, PRKAR2B, RNU6-107P, ENSG00000232044, LOC101928401, ENSG00000223488, PNRC2, RCC2, POFUT3, CD99, THAP10, OPA1, NT5E, DIO3OS, ADAMTS10, PIGB, TRUB1, LINC02831, LOC124901619, ENSG00000257389, LOC286083, UBR2, SLC16A4, CCDC71L,
COXFA4L3, AC136475.4, SRP72, TTF2, ENSG00000264443, ENSG00000200895, CYBA, PDXDC1, FOCAD, PGLS, DOCK3, ZFYVE9, CD109-AS1, SV2B, HSPA13, ENSG00000228065, ENSG00000257725, SCAMP5, ENSG00000252211, PTTG1IP, RPL5P30, ATG7, LINC02210-CRHR1, DNAAF3-AS1, SACK1C,
ENSG00000213730, RMP24, ENSG00000237601, CCR5, DDX51, ENPP2, ABCB7, ENSG00000280010, TMEM171, QRICH1, AL357127.1, ENSG00000269303, HSPA12B, ENSG00000224713, RUSC1, ENSG00000280340, PLEKHH1, POP4, GRM4, LOC730338, WTAPP1, ANKFN1, TMEM165, CORO7, ZNF670,
AL606970.1, ARHGAP1, PLK1, ENSG00000242337, ENSG00000250815, MMRN2, ENSG00000276991, ENSG00000261220, RBM45, ENSG00000224786, SGSM3, ENSG00000256737, AC018607.1, GREM2, AC009902.3, SLCO4C1, MLLT6, DNAH14, NCMAP, TMEM208, WSB2, RCBTB1, NEAT1, AEBP1, RIF1,
AC105924.1, RADIL, IFI16, SMN2, JPT2, ENSG00000237784, AL691403.2, MTCO3P12, LINC02863, CDNF, ENSG00000259474, ENSG00000253541, AC135050.4, SNHG3, CGGBP1, ATIC, UTP11, PINK1, AL390066.1, ENSG00000239944, UNCX, PLEKHN1, AC018926.2, PROSER2, LPIN2,
SNAP25, BDH2, WDFY3-AS2, NLGN4X, MIR3663, MYH14, BANF1, RELN, RNU1-19P, CYB5R2, UBAC1, MT-ATP6, MRPS12, PCNX4-DT, TXNL4B, LMF2, FAM216A, IGF2R, AC009093.2, HLA-DRB5, PHF20L1, ENSG00000213981, PRR36, TUBB8P1, KBTBD3,
OR2F2, ENSG00000228848, ENSG00000255663, ENSG00000275011, ADH5P3, TIMM10, AGO2, MIR5093, ENSG00000234233, TFR2, TBPL1, MMP19, AC005008.2, TRAFD1, EIF2A, IL5RA, RALGAPB, ENSG00000259565, LDHB, TENT4A, LDLRAP1, NOC2LP1, SUGCT-AS1, RAP1A, MID1IP1,
DERA, RNU6-918P, CINP, TOX-DT, ACVR2A, RANBP17, ENSG00000258657, DDX27, CEP55, LINC01010, FGF22, RPL23AP5, DOCK10, DPM2, ENSG00000232599, RBKS, DDIT4L-AS1, C17orf58, TMEM109-DT, RCL1, MIR4520-2, HCFC1R1, ENSG00000214867, ENSG00000226886, AC091564.6,
LOC124900217, ODC1, ABLIM2, LINC02641, CD70, CLSTN3, NRXN1, ENSG00000248515, FOXL1, DHCR24, RMND5B, C14orf39, CRH, ARPC5, RBM14-RBM4, MINDY2, CEP83-DT, ENSG00000252139, DHTKD1, PIH1D1, AC005256.1, LIN37, NME1, ENSG00000270753, AL592211.1,
LURAP1L-AS1, KLHDC10, PRKACA, LINC01849, AC074135.1, BMP4, MIR4715, BCAP29, ENSG00000264772, ENSG00000172148, ZNF37BP, SMTN, ENSG00000271049, CRYL1, ZNF285, TMEM234, STK10, NDUFA6, ENSG00000272647, LST1, AC007250.1, AFAP1-AS1, WDR77, ARL2BP, AC020891.1,
BPNT2, ATP1B1, MLLT3, PVALB, CCDC62, GPATCH3, AC004231.3, GPR37L1, CENPA, ZEB2-AS1, AC244453.2, SEMA5A, ABCG1, CCDC194, PIBF1, CLUH, PPP1R16B, EDIL3-DT, LACTB2-AS1, AC015813.4, CNOT4, LOC642361, GORASP1, CISH, BASP1-AS1,
AC025773.1, LINC01446, ENSG00000280187, TUBA1B, ENSG00000270344, RASGRF2, CNTNAP5, ENSG00000274259, LINC01637, TBC1D16, ENSG00000251644, MRPL35, AL049794.2, CAPZB, RICTOR, ANKRD40, RN7SL299P, SDHAP3, HYPK, CSRP2, PALS2, MIR527, ENSG00000202099, SHROOM1, UPK1B,
RNU6-1237P, CSF1R, TBC1D14, CLOCK, KIAA1671, TMEM95, RIPPLY3, ENSG00000227766, ENSG00000254712, ATPAF1, AC136475.3, PCGF2, LONP2, RSAD2, RAD54L, Z99943.1, IDI1, PDCL3, MIR6124, CBR3, PFKM, AC023790.2, AASS, ACRBP, TRRAP,
SIRLNT, YWHAH-AS1, AC005291.2, ENSG00000283528, RNU6-1055P, SPACA7, ZNF841, PRSS36, ENSG00000283586, RPL8, PPDPF, RPL18P13, PTPN11, SERPINA6, RPUSD3, ARL17B, NDOR1, ARHGDIG, DNAJB12, NKX1-2, H2BC20P, ZNF708, NAPG, ANXA4, TMEM218,
NOSIP, CCDC121, RPL7P30, ADAT2, LINC01931, ANO7, PSMG3, ENSG00000257883, KPNA2, UMAD1, RNF166, ARHGAP8, LSM11, ENSG00000278388, RNU6-943P, TCTA, IL15RA, CRTC1, RANBP9, KLK2, ENSG00000197582, ENSG00000279754, PODXL, MAP3K21, ENSG00000244310,
CCDC163, LOC124900372, SLITRK5, OR10AE3P, MTMR2, ENSG00000141979, XRRA1, FAM171A2, MIR3196, ZNF324, ENSG00000276302, ARL4D, ADAMTS14, AC009803.3, HILPDA-AS1, SLC12A9, ZNF416, YWHAH, TMEM39B, TOPBP1, GART, ENSG00000269139, BEND3, RPS10-NUDT3, PUSL1,
ZNF564, RNF216, CCDC175, PPP1R15A, AGFG2, MIR4536-1, AC005586.2, ENSG00000215177, PBX4, MIR519C, ZNF709, ALOXE3, AC060765.1, ENSG00000266149, ST20, ENSG00000176700, C9orf85, XYLT1, NKX6-1, WDR47, ERI2, LINC01558, FGL1, GATB, SNAP29,
AC010542.4, AC005332.4, STAT5A, PCDHB1, HES7, ZNF609, S100A13, TESMIN, AC084018.2, GAB3, AC037486.1, PPP3CB, ZNF28, C7orf78, MEIS1, LOC124902453, IRF6, ENSG00000267110, USP33, COX7A2, RN7SL70P, RPL10P2, RALGAPA1, ENSG00000183239, AC010776.3,
TRIM24, TRMT1, TOR3A, RPGRIP1, KMT5C, SNORD14C, PLA2G6, GLE1, AC068389.2, REXO4, ZBTB20-AS4, GLUL, IGKV2-4, MIR376B, MIR103B2, ZNF594, CLNK, ANKRD11-DT, AC096920.1, GMFG, SFMBT1, HMBS, SNX14, ENSG00000257065, JMJD6,
SLC26A7, PDCD2L, PHF5A, RHOXF1P2, AC137579.1, KAT7, PRAME, MIR548X2, AL162311.3, GPR50, CYP51A1, AL365295.1, ENSG00000257649, SC5D, ENSG00000248275, ARFRP1, MCM3AP-AS1, CNTD1, LINC01429, EFS, LRRC1, OSGIN2, RNA5SP180, TEP1, HTT-AS,
ENSG00000280186, ADGRA3, LNPK, RASGRF1, ZEB2, ADAM28, FDXR, ACYP1, SAMD14, B3GALT9, PRUNE2, ENSG00000267395, AC007849.1, LINC02609, FBXO22, NPNT, EN1, SBK3, ENSG00000233720, HPX, RIPOR3, ERI1, ACADVL, PANK4, PGLS-DT,
EVI5L, LINC01504, C1QB, AC009166.1, FBXO47, ENSG00000262660, ZNF618, ENSG00000235763, KLHL11, CD209, ENSG00000270876, FTSJ1, PFN2, DOP1B, SHC2, CIBAR2, PIK3R2, ATF6, PPP1R18, TRAPPC6B, TMEM74, LAMTOR4, AC079313.2, ADGRB3, AC020661.4,
CRYBG2, SLC25A10, ITGA4, OPN5, SLC38A3, INSRR, ENSG00000224032, ABI3, RNF44, COL13A1, HIF3A, PTAFR, CLDN1, TUBB8, PSPH, RN7SL181P, ARRB1, TRIO, RAB21, CALCOCO2, RC3H1-DT, HDAC2, API5, DENND6A, MRGPRF,
ENSG00000257221, CA12, TEX26-AS2, SLC10A7, FASTKD2, DUT, RABGGTA, HNRNPAB, ASPRV1, TLX2, ZBTB41, ENSG00000170089, CDH11, AL133481.1, RN7SL382P, LOC107985688, ENSG00000275944, ZC2HC1C, WDR97, METTL2B, BLTP3B, PTPRD-DT, RPL7, PHF21A, TOE1,
AC008840.1, SIAH2, SLC7A1, BTBD9, ENSG00000228034, SRP14-DT, KLRC1, LOC124901405, PHF6, TBC1D4, SDF2, SLC24A4, CDK5RAP3, ENSG00000235058, PIP4P2, MED13L, ALAD, AC112495.1, KDM7A, BSN, LDAH, DHFR, TARID, RNU6-1275P, BAG5,
LINC01484, EME1, AC079949.2, AC002456.1, ENSG00000283142, EIF3A, EIF5B, FCHO1, GMPPA, MAPK8, RNU2-51P, ENSG00000271977, ZKSCAN2-DT, ASPHD1, CCDC74B, CALM3, ZNF597, AOC1, LAMA4, ZBTB49, SHB, NOP58, RPL34P27, SMIM22, ENSG00000264070,
DNAH3, LOC105370791, ABTB1, ENSG00000231584, ANKRD11, PDE6D, KLHL17, HSD17B7, SRSF11, POU2AF3, AC092807.2, RNU7-160P, TNFRSF21, RNPS1, KCNC4-DT, ELF3, FBXL6, ENSG00000244247, ENSG00000226007, RAB3GAP1, NCKAP5, RASL11B, HCCS-DT, P3H2, RIOK2,
LAPTM5, BATF2, RAB22A, PRRT1, CAND1, ENSG00000198106, SNX10, NR4A3, AC104063.1, AL034374.1, MIR1249, SCAMP3, MASP1, RNU4-49P, BRIX1, IRF1, MIR4664, ACTMAP, AC026950.2, PTAR1, GNAT1, CD300C, RNA5SP89, MT-TP, AFG2A,
PNPO, LINC02153, AC005828.5, ENSG00000257935, LINC01485, LRRC8C, SLC9A3-OT1, LINC00687, AC006566.1, KIAA1143, ZNF471, ENSG00000250522, IL1A, ENSG00000186369, ATXN7L3, VTA1, LINC02991, LINC00667, SLC25A3, ENSG00000283224, A2M, TSPAN1, CCT3, SNORD59A, DOCK5,
OR2I1, RNF145, FFAR3, MAP1LC3B, DHRS13, AP003068.3, FGF19, FAM169A, RN7SKP132, CD59, LINC02280, PCDHGA11, NOG, AC009163.4, DDOST, GALNT11, TNPO1P2, ENSG00000256847, FRZB, MYO5C, CACNA1G, TLE4, PDCD5, LOC102724135, ADAT3,
IFT74, CFL2, CASTOR2, SDF2L1, MCHR1, MIR769, TBX15, VPS16, NUP88, SCYL2P1, SNORA36C, ITGA2, AL356488.2, ID3, ENSG00000261458, ZBED6, TPRN, FAM209B, TIGD2, IKBKB, E2F8, LINC03033, FAM90A1, HAPLN4, ABCA15P,
GTSF1, GBX2-AS1, ALKBH5, DUSP12, SEMA3E, MIR6802, PRPF4, LRIG3, RNU6-951P, RBMS1, CDK5R1, FAM89B, FBXO16, DRD1, ZNF90, DROSHA, AC239799.1, AKAP17A, SAAL1, MAML1, AGBL5-AS1, SERINC3, LOC124904039, ENSG00000243280, C10orf88B,
ZNF70, POLE, LINC03011, RAB5A, ENSG00000254070, NAT9, ENSG00000248821, SIM1, ENSG00000278865, ETV5, AC018410.2, HAPLN3, AC013480.1, CATSPERZ, TRAF6, NKAP, AC079305.1, MRPS10, NCKAP5-AS2, ENSG00000242136, PSENEN, CSPG5, ZNF562, CNKSR1, SEPTIN4,
ENSG00000225774, C5AR1, ENSG00000243495, RTL5, NEBL, MLXIP, ENSG00000257155, FUT1, ZFP3, NAGPA, GNAZ, GPKOW, MIR4739, SLC5A6, NARS1, POLD4, MTSS2, EFNB1, AL445647.1, MHENCR, SLC22A3, ENSG00000231802, AC016027.1, ENSG00000266933, ADCK5,
PPID, NIFK, GALNT13, TMC5, ENSG00000261427, RRS1, AL359962.2, ENSG00000275198, NMRAL1, TBC1D17, FLNA, AC022145.1, TOP3A, CBX8, PCDHAC1, BCL2L2, CLYBL, ACSL5, TDRP, AC002310.4, ENSG00000248215, RBP1, CFAP299, GPRASP3, GET3,
LOC100422106, NBN, C6orf58, NKX1-1, AC078814.1, ARMCX5-GPRASP2, ENSG00000230309, CYLD, ADGRE2, KCNMA1, STT3A-AS1, ZNF703, NMRAL2P, AL356309.1, RALGAPA2, CDH7, AC009831.1, ENSG00000255606, MOCS3, RAB33B, ALKBH6, ANKRD42-DT, RPS27P30, CEP97, ATP6V1B1,
ZNF548, RAB3IP, ZNF354A, AC026780.1, EP300-AS1, ASPNAT, WHR1, STON1, FAM135A, PHF12, LSG1, LPCAT2, TYSND1, TRBV14, ENSG00000248969, AL356019.2, ENSG00000273677, DYNLT2B, AL355075.3, MRO, NUP133, CPTP, ENSG00000258179, TNNT3, ENSG00000242531,
PKD2, RN7SKP22, EBF3, AP001107.5, MIR5696, LINC00486, H4C13, RAB23, ENSG00000260657, ZNF273, SSR1, ZNF749, ENSG00000238178, STAMBPL1, SLC39A4, MBNL3, SNCAIP, AKAP11, JCAD, KIF1A, SLC38A4-AS1, ENSG00000239831, ENSG00000270754, MINK1, ADRA1B,
EHD2, LINC01694, SPMIP4, ENSG00000281641, CPAP, NCR3LG1, LOC100421259, RNU5F-8P, MED11, PSCA, TMEM121B, CALHM3, WNK1, ENSG00000276706, ALDOA, ENSG00000249540, ABCC5, NXPH4, RN7SKP38, IL6ST, RPLP1P9, CEP192, ENSG00000235316, FAM78A, RNU1-1,
AC006450.1, NUAK2, ENSG00000233974, ENSG00000270685, CTNNA1-AS1, HRCT1, ENSG00000258744, SLC16A12, RABL2A, DGCR2, CFAP73, AP4M1, CYB5A, C3orf70, ZNF771, LINC01625, H3P32, ENSG00000259609, ING2-DT, UBA6, AC091133.3, PSMA2, KLF14, RNU4-41P, ENSG00000275038,
ENSG00000273106, FSD1, AC092327.2, LOC124902105, ZFYVE28, RNU5A-8P, AC090193.1, VPS45, ENSG00000225742, ENSG00000255507, LINC02884, CAPS, ARFGAP3, ENSG00000280683, AC120498.9, MAPK8IP1P1, SOCS6, FAM111A, MOV10L1, JAZF1, NEDD1, MCCC1, MKNK2, FBXL2, LDHBP1,
LCMT1-AS1, TIAL1, LMNB1-DT, AC108134.3, MTMR9LP, RAB9B, DPY30, CHGB, LOC105373974, AP000781.1, TRIM22, ENSG00000233405, ZNF76, DCAF15, CLIC1, MCUR1, BLVRB, AC073283.2, FBLL1, USE1, GACAT2, SRCAP, TRIP13, ENSG00000224334, TXNL1,
NUF2, LOC100652758, RNU6-1327P, LIAS, ADCY4, SEC24D, RPRD1A, PANK3, DCTN6, KIF3C, MIR1255B2, DCST1-AS1, FAM184A, ENSG00000224260, NUDC, LOC124903750, CUL1, MIR376A2, SMG6, COPB2-DT, NRN1L, OTOP2, SYNDIG1L, TMEM105, MATN2,
ENSG00000227110, AGBL3, AC008121.3, CTNS, ANKRD13A, MYLK2, EVC2, AC079178.1, PKP4-AS1, MT-TK, ZNF566, AL137060.3, AC079447.1, ANKRA2, ZBTB46, RN7SL635P, SVOP, ENSG00000257489, BLM, ANKRD23, RNPEPL1, ELK1, RABIF, ATAD3B, INPP4B,
VPS13D, AC103925.1, ABCA8, DCAF5, ENSG00000224666, INO80, ARL1, ARHGAP22, SYCE2, MFAP1, AL162595.2, SPRED1, GLTC1, CHD7, ELOVL1, TET3, LERFS, LMBRD2, CYSTM1, RWDD2B, PXMP4, KAZALD1, ENSG00000227543, SNORD45B, PDZD11,
DPP10, LOC100506235, DLGAP4, ENSG00000227436, PHKG1, KCNQ3, ZNF85, IREB2, ENSG00000227486, ENSG00000279444, PSMD5, LOC112268270, BLOC1S4, UTP4, AC090948.2, FLJ38576, TMEM138, EIF2B5, IKZF4, TRIM45, MT-TR, MAPK12, GALNT4, PRMT5, SDHAP4,
LMO7-AS1, PISD, AC135050.3, SCGB1A1, VEGFA, ENSG00000223485, NENF, ESCO2, ZNF586, SEC22C, AC011450.1, ENSG00000270090, LINC01844, EIF3G, HCLS1, HMGN2, OGFOD3, HGFAC, GALNT7-DT, PCDHB2, CCR3, INTS6L-AS1, ZNF575, LINC00304, NRBP1,
LOC124908064, AC022034.4, NEIL3, MIR3163, FAU, SERHL, NOP56, TNFRSF11A, GMPR, ENSG00000250914, LOC101928335, ENSG00000219993, MIR6853, OXA1L, AC068446.2, ENSG00000258611, ENSG00000214546, ENSG00000267334, TCP11, WWTR1-AS1, CD300LG, CHST9, NUP50-DT, AC008115.2, RIOK3,
SLC6A12, ENSG00000256913, IDH1, ENSG00000181135, IGFLR1, ENSG00000267852, PROCR, ATF5, USP48, RPL4, BCKDHA, MKS1, AC016229.1, RELL2, SYTL4, SLC23A1, HJV, AL137246.2, CDC34, AC015795.1, HSPB1, ENSG00000260584, TTC33, USP17L24, AL080276.2,
AFP, GOT2, MAP3K11, ADTRP, SNX6, POLR2J4, MIR6515, ENSG00000218027, TAF5L, HTR1A, ENSG00000279106, AC116609.2, EML4-AS1, TTLL10-AS1, REEP1, ANXA2R, RNU6-411P, ENSG00000270982, USP7-AS1, RAD17, GNPTG, MIR3928, ENSG00000258072, LINC02139, PLEKHO1,
AC010485.1, ALDH9A1, TEX10, PUF60, SPRY1, ENSG00000268643, NRG1-IT1, TOX4, GYPC, GGH, LRRC34, NUDT19, AC004257.1, LAMC2, EFL1, ELOVL4, MTRES1, SMARCA4, TMEM120B, UCA1, SNHG1, AL139246.5, ENSG00000226141, PIM1, RNU6-471P,
AC069222.1, ACMSD, ENSG00000280157, ENSG00000258311, ENSG00000260103, HSPA1A, POLE2, AUNIP, KANSL1L, ENSG00000235035, PHACTR4, AC074212.1, RNU6-406P, ERMN, AC024575.1, TIMM13, LINC01392, LINC00661, POMZP3, ENSG00000233871, LINC01623, AC114737.3, CYP20A1, SMPDL3B, HSPB8,
ENSG00000228481, CAD, MRPL38, CBFA2T3, PTRH1, TMEM116, REXO5, TCFL5, MRPS22, TNKS, AL022157.1, AC019197.1, FBXO33, MMRN1, AL353600.1, RN7SL208P, LINC02522, ENSG00000275688, FPR2, ENSG00000149557, HECTD4, ENSG00000263873, ZBTB7C, PALM2, INTS9,
TMEM123-DT, LURAP1, FAM216B, ZNF850, REL, ENSG00000231187, HMCN1, SURF2, LIF-AS2, HOXB8, RNU6-1324P, ENSG00000249650, LINC01567, PFKL, CATSPERE, SNORA26, UBQLN1-AS1, AL133346.1, SNRPA1, ACTB, FAM88B, ZNF81, HPGD, MRPL34, STIMATE,
ALX1, ENSG00000225264, C19orf33, CCDC110, ENSG00000249669, KILH, PIGV, TPST2, ENSG00000278077, EBI3, SEC61B, EDN1, SRF, TRIM37, TIMM21, PXN, CDC27, AC013356.3, MTR, ENSG00000228327, ZNF585A, PLK2, KCND3, HECTD2, LINC02352,
TMEM198, EEF1AKMT1, NELFB, ENSG00000230331, NHERF1, TRANK1, MIR4713HG, ENSG00000259068, LOC107985020, ZNF667, NRG3, BCL7C, SLC45A2, PXK, CHAC2, SKAP2, PLEKHF2, ENSG00000259285, MLH1, ENSG00000228667, DHX15, GHR, ZC3H18, CEP78, RPS4Y1P1,
AL136221.1, ENSG00000224887, KCTD21, BTBD1, MARCHF8, PPP3R1, GDPGP1, DOHH, SIPA1, SLC35C1, IZUMO4, AC131212.1, DCBLD2, AKNAD1, RN7SKP175, ZMYND15, PIGK, MOCS2, CASK, AC010320.1, C8orf82, ENSG00000255443, DUSP6, GLT8D1, LINC01391,
RNF130, IRF2BP2, TGIF1, DCAF11, ZBTB45, IBTK, AC016257.1, SERHL2, LOC124906147, AC007953.1, LXN, FNDC1, CSMD1, SENP6, ENSG00000279962, MYLIP, FNDC3B, KRABD1, ENSG00000275613, PTBP3, CMC4, MIR16-2, ACADM, C17orf113, AP001269.4,
DIPK1B, BAG2, BORCS7, CATIP-AS1, ENSG00000279811, SLC44A1, CIROZ, ENSG00000223478, MIR1294, MLC1, ENSG00000260526, SLC35A2, ADD2, RBM12B-DT, VXN, ENSG00000262691, TAS1R1, ENSG00000257599, CCDC102B, ZNF165, AC022007.1, NAALAD2, NSUN6, URAD, STXBP6,
CRY1, CRB3, APOLD1, HSD17B1, DOLPP1, AL162412.1, PAM, RIMS2, ATG4A, KCNK15, PWRN3, LINC00898, AP001476.3, KRT8P33, CLTA, MIR320A, H2AC17, LINC01750, CCDC137, ACSF3, ENSG00000229792, ENSG00000277549, RHOQ, ENSG00000231547, ZSCAN21,
NHLRC1, CCDC90B, TLNRD1, PWP1, ENSG00000272931, CHCHD7, CREBZF, TIA1, BBX, RGS3, BTBD2, AC011601.1, ENSG00000260209, MT-TQ, NTMT1, KCNT2, TRBV20OR9-2, ZNF662, ENSG00000112541, TBC1D31, MMD, AC073389.3, AP005482.3, PRXL2C, RIC8A,
SECISBP2, GALNT18, MMD2, ENSG00000238123, ZNF232-AS1, SCAT8, RIOX1, ZNF425, ZNF362, EIF4A2, AC016885.2, AL592295.4, MIR6077, ATF1, MIR4733HG, FAM3B, ZNF146, PTGR2, EEF1A2, MTFR1L, GPR85, NFE2L2, NR5A2, MIR141, SYN2,
IQCM, NBEA, ZNF814, CADM3, ATP6V1C2, ENSG00000254197, SKA3, LINC00886, DGAT2-DT, ENSG00000231516, LRP2, IPO5, RRP7A, TTLL1, RLN1, COL8A2, ZNF555, DNAJA4, AFG3L2, SNORD28, AC010654.1, ENSG00000238266, ENSG00000277013, BPIFB4, EPS15L1,
KCNG1, SLC28A2-AS1, APBA1, TMEM9, SLC22A2, AC243960.3, PDCD6IPP2, MISO1, GREB1L, AC008686.1, ADGRL4, TBCA, SQSTM1, MT-TT, PKD2L2, ENSG00000223039, POLR1H, FAAH, CDO1, SMN1, FMR1, TRHDE, SFSWAP, MSL3P1, ENSG00000223804,
ENSG00000260274, APCDD1L, LOC107984399, SPATS2, ADNP-AS1, AC108142.1, ENSG00000283625, ENSG00000236090, C8orf44, TEX30, MT-ND4L, DPM1, RNU6-559P, ENSG00000230866, SCIN, ENSG00000266707, RPL35A, FOLR1, FAM241A, PHKB, ITGA1, ENSG00000263063, ENSG00000224415, HIVEP3, KLF1,
ENSG00000228432, LINC01550, DMRT1, ABI1, MEF2C, HOXA4, IMMP2L, NAP1L3, LMAN2, ADORA2B, ENSG00000274845, NLGN2, USP38, ZNF341, ENSG00000254554, ENSG00000280231, BMX, TKT, MICAL1, ABHD2, EXO5, DEPDC5, SLC25A26, TPM1, VPS25,
ERICH4, LINC02965, PPIAP68, LINC03235, RPP25, NRGN, LOC105370103, CES2, MYL4, GMPSP1, DNAJB5-DT, PCMTD1, MACO1, RNU6-433P, AL008718.2, OGFR, TSPAN33, SLC35D4, NOA1, FGF14, AC004080.4, AC079866.2, LOC112268136, HDAC1, AP2B1,
NUP93, EIF3H, ODF2L, BRIP1, ENSG00000233246, WFDC10A, EPC2, TRAPPC14, TMEM86A, ENSG00000223396, LOC101927609, MBD1, AL136115.1, DACT1, MTG1, AC008569.1, CDHR1, DENND2C, CYP2B7P, ZNF691, ENSG00000279227, C11orf91, FAM167B, SNX32, RNF181,
RFX7, MIR6877, PLCL1, LINC02074, AC016907.2, AC008115.3, ATRN, TRMT10C, TBC1D10B, ALPL, RNU6-579P, METTL18, CALCB, BAIAP2L1, ZDHHC12, ENSG00000273046, B2M, PRR5, CCER2, CWC27, MYZAP, RXFP4, LINC00513, LOC100422497, LINC01495,
CDC26, TRIM26, SLC38A9, KCNN2, LRPPRC, AL161421.1, GRIN2B, RNY1P10, ADORA1, ARL4A, AL080317.1, ENSG00000213236, H2BC7, ENSG00000256720, ENSG00000279001, MPC1, NUTM2B-AS1, TPBGL, RIMKLA, DRAM2, TLCD3A, CCDC144CP, MC1R, MN1, ANKRD1,
KRT42P, NDUFS1, VAC14, FKTN, FAM86JP, RPL18A, NDUFB5, MEIS3, LINC02098, XAF1, ENSG00000245958, SUGT1P3, AL591167.1, AC087521.3, CREB3, SCNN1D, EXT1, AAAS, ENSG00000255730, LIN7B, SEL1L3, CDC25C, TLR1, ENSG00000212769, B4GALT6,
MYO1A, OFD1, RNU6-117P, ZKSCAN3, THOC7, ENSG00000240216, ENSG00000254680, ATP5IF1, RPL32P6, HILPDA, WLS, DDX42, ENSG00000212978, USP43, CRTC3-AS1, PAN2, IL17RE, SEC14L4, AC007601.2, MEF2C-AS1, BZW1-AS1, C1QTNF1-AS1, AC005523.1, TNFSF13, GUCD1,
ENSG00000255054, ZNF436-AS1, AL445685.1, LINC01162, ELAC2, RNU5A-1, CENPT, EBP, LRRC4B, BLOC1S5-TXNDC5, LINC02145, DNAJC19P2, FOXD3, ENSG00000271857, BNC1, LOC102724087, LOC101928188, ASTE1, TEKT3, SUGT1-DT, ENSG00000280406, HMSD, ITSN1, SVBP, ENSG00000245750,
SWT1, LCNL1, AKAP7, SYVN1, SHC3, MAPK7, MFSD8, ENSG00000267750, CEP112, VPS54, TTC14, CDYL-AS1, ENSG00000260870, SNAP47, CAMKK1, PROK2, ALPK2-AS1, CAPN7, MBOAT1, ERLIN2, HRH1, ENSG00000232332, MCEMP1, ZNF8-DT, CEP76,
ENSG00000226435, NDUFA6-DT, SEMA6B, LINC00189, ENSG00000235083, PRDX6, AC062004.1, ENSG00000244649, KRT73-AS1, CENPVL3, CENPB, PIGF, ENSG00000270798, MSANTD3, CDCA8, ATG16L2, MFSD6, MRPL43, RSPH4A, AC109492.1, FGFBP2, AP003031.1, SNORD12, TMEM183AP2, AL109811.1,
ENSG00000268595, HEPACAM, LRP8, AC012055.1, ENSG00000266013, UBE2Q2P2, LIPC, BTBD10, CEP43, LHX2-AS1, ADM, CRAMP1, DAB1, SAP30L-AS1, AL645941.3, MT-TC, IGHV7-34-1, ENSG00000225371, PKP4, CHST7, PAXIP1-DT, GATA3-AS1, ENSG00000230526, ENSG00000214886, PRPSAP2,
RPS18P3, AL592430.2, GON7, AC127522.1, ENSG00000251003, LRRC25, FLVCR1-DT, LINC01619, MAF1, TPO, LCA5, ENSG00000176222, KANSL1-AS1, ENSG00000234678, MALL, ENSG00000279744, ADI1, CS, ESRP2, DHRS1, ZNF428, ISLR2-AS1, ENSG00000237126, PACS2, VPS9D1-AS1,
AC005005.3, HAVCR2, USP36, ENSG00000260537, CREB3L2, SLC45A4, CNTN4, SLC67A1, BTG2-DT, ZSWIM3, RNF14, RNU6-454P, CTSD, SLBP, MFN2, AC020922.4, MCM5, RN7SKP140, LINC01252, AC022784.6, SPIRE2, ENSG00000214366, ANKLE2, GAR1, IL20RB,
AC092265.1, MTCO1P39, ENSG00000272677, ICAM4-AS1, ARPC2, ENSG00000235042, LINC01606, SSR2, ENSG00000239926, OSTCP1, TUT7, PEX11G, ENSG00000278200, FARP1, LRRC52, ASB13, SIPA1L1, NREP-AS1, ENSG00000259700, LINC02251, FAM181B, CRX, LINC02532, PLAAT3, ENSG00000279161,
SLC26A11, ENSG00000229291, STIM1-AS1, SIVA1, LOC101927572, CTSH, SLC30A2, PURPL, KCNJ4, LINC00574, ARFGEF2, ZNF550, MGA, TGFB1, POLI, RPL17P41, RABGAP1L, AHR, GARIN5A, RARA, SNORA16A, MIR1245A, NEURL2, ZNF705A, ENSG00000259498,
TES, CENPW, SECTM1, ENSG00000279040, AL590490.1, ZNF714, PFDN4, MIR6749, AC006058.3, MTHFD2, NMNAT3, CXCL5, LOC100129616, MOAP1, AC099066.1, USP25, AL133410.1, TMEM266, COMMD2, EFEMP2, MSI1, ENSG00000264488, AC100836.1, ENSG00000148362, ADO,
SSRP1, AC245140.2, LIPC-AS1, NACAD, GOLPH3, ENSG00000266441, C1GALT1, IL10RA, ENSG00000260057, ZNF577, MAPRE2, AL139412.1, ARHGEF28, CDC42BPG, TMEM60, RACGAP1, LOC112267977, ROM1, RASAL2-AS1, NAV2, FAUP3, DARS2, SPMAP2L, HNRNPA0, GPRIN3,
ENSG00000182057, METTL9, ENSG00000271200, ENSG00000226644, MRPL33, ENSG00000273812, ENSG00000237662, LRRK1, AC068768.1, AC012676.3, CIAO2B, AGRN, ALOX5, GRM3, ENSG00000267417, CEP131, PHACTR3, PHACTR2, EIF2S1, PIK3IP1, ENSG00000280351, KL, LOC100421658, RNU12, MAPK8IP2,
ENSG00000246323, AL139348.1, ENSG00000279859, ZNF888, RNA5SP21, CST6, AGFG1, FAM168B, PAMR1, ZPR1, RNU6-570P, ENSG00000236208, RPL34, RNU6-94P, CHMP4B, CXorf38, SHISAL2A, AL138899.1, ENSG00000260992, DIO2, POLR2B, ZNF606-AS1, EPGN, ENSG00000260093, BDNF-AS,
AMMECR1, GPM6A, LEPROT, LINC00682, TFEB, TRIM17, ENSG00000279198, TRMT11, ATP13A2, LNCMB1, GLA, KRTAP5-11, ENSG00000272562, MIR132, RTBDN, PRRG1, CSNK2B, SNORD115-23, FEZF1-AS1, ENSG00000259723, RAB11FIP4, CMKLR1, GPR157, GOLGA4-AS1, TMIGD3,
SLC39A12-AS1, SNORA17B, MCM6, RHBDF2, MIGA2, ZNF207, DYNC2LI1, REG4, EDEM3, PHACTR3-AS1, DUT-AS1, AC005908.2, IWS1, GRK2, SPARCL1, AC026780.2, RIT1, ENSG00000267287, CLCNKA, CMTM7, AC012574.1, ENSG00000271949, PVT1, NDUFAB1, PDP2
